Relations of Homo sapiens USP17L2 in curated interaction databases, through Pathway Commons

USP17L2 interacts with AURKA (BioGRID) [PMID 33669244]; BRD4 (BioGRID) [PMID 30057199]; CBX1 (IntAct/BioGRID) [PMID 19615732]; CCNA2 (BioGRID) [PMID 30935108]; CDC25C (BioGRID) [PMID 20228808]; CDK4 (BioGRID) [PMID 28067227]; CDK6 (BioGRID) [PMID 28067227]; CTNNB1 (BioGRID) [PMID 30323974]; ELK1 (BioGRID) [PMID 30854565]; H2AX (BioGRID) [PMID 24704006]; HDAC2 (BioGRID) [PMID 26617781]; IL33 (BioGRID) [PMID 26610488]; KEAP1 (BioGRID) [PMID 30778200]; KLF4 (BioGRID) [PMID 35383144]; KMT5A (BioGRID) [PMID 31533987]; LGMN (BioGRID) [PMID 24610907]; MCL1 (BioGRID) [PMID 30718431, 34758305]; NFE2L2 (BioGRID) [PMID 30778200]; NXN (BioGRID) [PMID 35927236]; SET (IntAct/BioGRID) [PMID 19615732]; SIRT7 (BioGRID) [PMID 36040642]; SNAI1 (BioGRID) [PMID 28067227, 28198361, 35506169, 35927236]; SNAI2 (BioGRID) [PMID 29088851]; SUDS3 (BioGRID) [PMID 21239494]; TRAF2 (BioGRID) [PMID 30038267].
USP17L2 interacts with TRAF3 (BioGRID) [PMID 30038267]; TWIST1 (BioGRID) [PMID 29088851]; UBC (BioGRID) [PMID 34129829]; USP17L24 (IntAct) [PMID 19615732]; USP17L25 (IntAct) [PMID 19615732]; USP17L26 (IntAct) [PMID 19615732]; USP17L27 (IntAct) [PMID 19615732]; USP17L28 (IntAct) [PMID 19615732]; USP17L29 (IntAct) [PMID 19615732]; USP17L30 (IntAct) [PMID 19615732]; USP17L7 (IntAct/BioGRID) [PMID 19615732]; USP17L9P (BioGRID) [PMID 19615732].